GO term: filamin binding
Species: Bos taurus
Database: Gene Ontology annotations
Description: Binding to a filamin, any member of a family of high molecular mass cytoskeletal proteins that crosslink actin filaments to form networks and stress fibers. Filamins contain an amino-terminal alpha-actinin-like actin binding domain, which is followed by a rod-domain composed of 4 to 24 100-residue repetitive segments including a carboxy-terminal dimerization domain.
Identifier: GO:0031005
Synonyms: filamin C binding; filamin-B binding
Parent terms: is a cytoskeletal protein binding
Aspect: molecular function
Evidence codes: IBA biological aspect of ancestor; IEA electronic annotation; ISS sequence or structural similarity

Genes annotated directly (2):
- RFLNB (refilin B): enables, IEA; IBA
- FBLIM1 (filamin binding LIM protein 1): enables, IEA; ISS; IBA

Genes annotated directly: enables, IEA (6):
HSPB7 SYNPO2 RFLNA CRMP1 NEBL MICALL2
